microRNA set: Nerve Tissue
Species: Homo sapiens
Database: miEAA, miRWalk Organs mature

microRNAs (1):
- hsa-miR-7-5p
